# GO0014065 phosphatidylinositol 3 kinase cascade

Organism: Mus musculus
Source: miEAA, miRWalk GO mature

microRNAs (22):
mmu-miR-103-3p mmu-miR-128-3p mmu-miR-137-3p mmu-miR-145a-5p mmu-miR-149-5p mmu-miR-15a-5p mmu-miR-17-5p mmu-miR-181a-5p mmu-miR-223-3p mmu-miR-24-3p mmu-miR-297a-5p mmu-mir-29a mmu-miR-301b-3p mmu-miR-30e-5p mmu-miR-340-5p mmu-miR-34b-5p mmu-miR-362-5p mmu-miR-425-5p mmu-miR-541-5p mmu-miR-758-3p mmu-miR-7b-5p mmu-miR-9-5p
